# G protein-coupled chemorepellent receptor activity

Organism: Dictyostelium discoideum
Source: Gene Ontology annotations
Aspect: molecular function
Evidence codes: IDA direct assay

Combining with a chemorepellent and transmitting the signal across the membrane by activating an associated G-protein; promotes the exchange of GDP for GTP on the alpha subunit of a heterotrimeric G-protein complex.

Genes annotated directly (2):
- gpaH (G-protein subunit alpha 8): enables, IDA PMID:30462573
- grlH (G-protein-coupled receptor family 3 protein 8): enables, IDA PMID:30462573

Identifier: GO:0140985
Synonyms: G protein chemorepellent receptor activity; G-protein chemorepellent receptor activity; G-protein coupled chemorepellent receptor activity
Parent terms: is a G protein-coupled receptor activity
